Organism: Dictyostelium discoideum
Source: Gene Ontology annotations
Aspect: cellular component
Evidence codes: IBA biological aspect of ancestor; IEA electronic annotation

Genes annotated directly (4):
- nola1 (Gar1 family protein): part of, IBA
- nola2 (H/ACA RNP complex subunit 2): part of, IBA; IEA
- nola3 (H/ACA RNP complex subunit 3): part of, IBA
- nola4 (DKCLD domain-containing protein): part of, IBA

GO term: box H/ACA snoRNP complex
A box H/ACA small nucleolar ribonucleoprotein complex located in the nucleolus that catalyzes pseudouridylation of ribosomal RNA residues. The complex is composed of four different core proteins that assemble onto a H/ACA guide RNA scaffold that identifies specific uridines in rRNA for modification during ribosome synthesis.
Identifier: GO:0031429
Synonyms: box H/ACA small nucleolar ribonucleoprotein complex; box H/ACA snoRNP pseudouridylase complex
Parent terms: is a box H/ACA RNP complex; is a nuclear protein-containing complex; is a catalytic complex; part of nucleolus
